# excitatory synapse assembly (GO:1904861)

Organism: Mus musculus
Source: miEAA, GO Annotations indirect mature

microRNAs (18):
- mmu-miR-124-3p
- mmu-miR-149-5p
- mmu-miR-181a-5p
- mmu-miR-1954
- mmu-miR-223-3p
- mmu-miR-24-3p
- mmu-miR-30e-5p
- mmu-miR-324-3p
- mmu-miR-327
- mmu-miR-329-3p
- mmu-miR-340-5p
- mmu-miR-3572-3p
- mmu-miR-362-3p
- mmu-miR-425-5p
- mmu-miR-466i-3p
- mmu-miR-466l-3p
- mmu-miR-539-5p
- mmu-miR-706
